microRNA set: KDM4B
Species: Homo sapiens
Database: miEAA, NPInter mature

microRNAs (3):
hsa-miR-505-3p hsa-miR-615-3p hsa-miR-106b-3p
